Organism: Drosophila melanogaster
Source: TargetScan Fly 7.2
Method: predicted from conserved seed matches in 3' UTRs; 8mer sites are usually the strongest, then 7mer-m8 and 7mer-A1

Predicted targets whose best site is 7mer-a1 (26):
Mlc1 olf413 CanA-14F csw dpr8 Pi3K21B cn Spn beat-Ib Cngl Hr38 CG30158 Fife trc Set8 Pde9 CG14082 l(3)L1231 CG6700 Ppcs Tak1 CG45263 FoxK ps heca
CG32369

Predicted targets whose best site is 7mer-m8 (31):
Amun, Appl, ATPsynC, CG1636, CG2604, CG32121, CG33116, CG42258, CG4456, CG5937, CG9813, Clk, cN-IIIB, cpo, croc, fus, Gmd, kn, Lgr1, lgs, Mur2B, Nckx30C, pkaap, Rbp, SCaMC,
SCCRO3, SmD3, Smg6, Spt20, Ubc7, Ubr1

Predicted targets whose best site is 8mer (21):
- Arfip (Arfaptin)
- brat (brain tumor)
- CG11898 (uncharacterized protein)
- CG34313 (uncharacterized protein)
- CG5026 (uncharacterized protein)
- CG8547 (uncharacterized protein)
- D19A (D19A)
- ear (ENL/AF9-related)
- EndoA (Endophilin A)
- for (foraging)
- Ggamma30A (G protein gamma subunit 30A)
- heph (hephaestus)
- Hip14 (Huntingtin-interacting protein 14)
- hwt (heavyweight)
- Ms (Myosuppressin)
- Orp8 (Oxysterol-binding protein-related protein 8)
- Pde1c (Phosphodiesterase 1c)
- Rb97D (Ribonuclear protein at 97D)
- stol (stolid)
- Tsp5D (Tetraspanin 5D)
- Vap33 (VAMP-associated protein 33kDa)

microRNA family: miR-281-2-5p
